Gene list: MM127
Species: Homo sapiens
Database: Enrichr library DepMap CRISPR GeneDependency CellLines 2023
Set type: genes whose CRISPR knockout reduces the fitness of a cancer cell line
Resource: https://depmap.org/

Genes (343):
OR7G2 TIPRL SREBF2 PRR12 RBSN ARL4C CYB5R4 VCL ARF1 CREB1 FANCD2 DUXA OST4 RFC1 CDS2 MED15 ARHGAP11A UGP2 OR2L5 LIN37 SHOC2 FANCL CTAGE9 NPEPPS ADNP
MICOS10 CPNE7 ELMO2 TEDC2 ZRANB2 GMNN BTAF1 LASP1 COP1 ITGAV EIF3K NIPBL EDC4 KPNA2 MSMO1 FOXK1 MED16 ADH5 KRTAP5-3 FDFT1 SMIM3 EIF4H OTUD5 TLN1 NFRKB
TADA3 PRB2 KRTAP10-9 NFE2L3 METTL15 LUC7L2 OR5L2 PDCD6 STK40 OR4K1 MED19 MAP3K1 BRAF PRR22 MED23 DERL2 CACYBP MEAF6 SRRD DET1 HSD3B1 SQLE FUBP1 APEX2 UBR5
FAAP24 SLX4 SMARCAL1 DAXX PKN2 PNISR KIF14 AMBRA1 FERMT2 INTS13 PPP6R3 NXT1 ZBTB7A INPP5A C1D STAG2 KIFBP PGM3 NDUFA13 C18ORF21 TIPARP ITGB5 UBB RAD54L2 COMMD3
AIP SPICE1 POLR1G G6PD CSDE1 POM121 PTDSS1 NUP58 SEC62 STK11 MAEA CDC25A SCG5 CHTF8 RNF40 POLE4 SYNCRIP POLE3 PMVK ARHGEF7 BAP1 NCOA4 NR4A2 ATXN7L3 EAF1
TRPC4AP GATAD2A BLTP2 PRPF39 RIC8A OR51I2 PLAA SLC38A2 BMPR1A TAF4 WASL VMA21 ARPC2 SUZ12 ELOVL1 BRMS1 PPM1G TUBB4B TNPO1 ADSS2 TAF5L BRD2 CEP120 INTS10 OR2M7
ATRX SLC3A2 ELAVL1 SINHCAF RNASEH2A ETS1 MDM2 EXOC8 HSD17B7 TNNT2 HSP90AB1 KCTD10 EHMT2 CIRSR TSPYL5 CAD FRG2C RPIA NRAS CRYGD DLG5 ACACA MT2A PDCL PAXIP1
DIDO1 ARTN CEP350 NR2C2AP ARID1A OR10A4 LRRC37A2 CNOT2 PIK3R4 BRK1 C3orf38 HECTD1 KRTAP5-1 APC LCE3A BET1 CD2BP2 SETDB1 PDCD5 IFNA17 MAPKAP1 CIT OR4A5 SRRM2 CXXC1
TKT MIOS VPS16 SMARCD1 NUTM2A PSME3 H2BC3 KAT7 FEM1C RAB7A TPRKB VPS52 SCAF4 LSM14A UXS1 PHC1 SETD5 UBE2Z WASHC5 PXN HSBP1 RAB6A EXOC2 FOSL1 NACA2
ILK WDR26 PI4KB PRKCE PTTG1 VPS53 TUBD1 BCL6 SPEN ZEB2 CCDC22 NME2 MED25 TEAD1 MED10 SLC4A7 VCPIP1 TEDC1 SEMA6D GIGYF2 MARK2 KRTAP17-1 EFR3A PSMG1 MAPK1
CLCC1 GOLGA8M IMMT UMPS SLC39A10 STAMBP COG2 SNRNP48 WAC H2AC7 ADAM11 TBX2 GOLGA8R PRKD3 HNRNPA1L2 CPAMD8 MED7 BCL9L RICTOR MBTPS2 ZZZ3 RHOA H2AC8 SLC25A22 OR2T2
LGALS9B YEATS2 TSEN34 DROSHA FOXM1 GLRX3 FBLIM1 UBA6 BARD1 SPTLC2 DRAP1 PYM1 PTK2 TOX4 NCDN DOCK7 BRD9 MDM4 ENDOG POLQ MED24 FANCI DICER1 CUL2 TADA1
SPTSSA IDH3A OR4N2 TRNP1 FAM50A SPECC1L C19orf25 SREK1 NSRP1 GDF1 IPPK COIL HBS1L DDA1 TUBE1 CEP135 MCTS1 JUN SNAP29 WAPL CTDNEP1 EIF5B DHX29 EDNRA WWTR1
SUFU C17orf58 TAF6L OR4C46 DHX35 TOR2A SEPTIN2 MAST2 DSCC1 CFDP1 FOXC2 TPM4 CDC25B SHLD2 BCAR1 OR1E2 UBE2H SLC7A5
